Organism: Candidozyma auris
Source: Gene Ontology annotations
Aspect: molecular function
Evidence codes: IEA electronic annotation

Genes annotated directly (1):
- CJI97_001368: enables, IEA

GO term: dTMP kinase activity
Catalysis of the reaction: dTMP + ATP = dTDP + ADP.
Identifier: GO:0004798
Synonyms: thymidylate kinase activity
Parent terms: is a deoxynucleoside phosphate kinase activity, ATP as phosphate donor
